Organism: Homo sapiens
Source: Harmonizome dataset HMDB Metabolites of Enzymes
Set type: metabolite
Association: protein-metabolite associations by manual literature curation
Measurement: association by literature curation

Genes (34):
- APOA5 (apolipoprotein A5)
- CPT2 (carnitine palmitoyltransferase 2)
- CEL (carboxyl ester lipase)
- DGAT2 (diacylglycerol O-acyltransferase 2)
- PNLIP (pancreatic lipase)
- CETP (cholesteryl ester transfer protein)
- CD36 (CD36 molecule (CD36 blood group))
- APOA1 (apolipoprotein A1)
- PLB1 (phospholipase B1)
- SLC27A1 (solute carrier family 27 member 1)
- APOB (apolipoprotein B)
- CPT1B (carnitine palmitoyltransferase 1B)
- MOGAT3 (monoacylglycerol O-acyltransferase 3)
- LIPC (lipase C, hepatic type)
- DGAT1 (diacylglycerol O-acyltransferase 1)
- P4HB (prolyl 4-hydroxylase subunit beta)
- APOC3 (apolipoprotein C3)
- PNLIPRP2 (pancreatic lipase related protein 2 (gene/pseudogene))
- APOE (apolipoprotein E)
- MOGAT1 (monoacylglycerol O-acyltransferase 1)
- MOGAT2 (monoacylglycerol O-acyltransferase 2)
- LIPA (lipase A, lysosomal acid type)
- CES1 (carboxylesterase 1)
- LIPG (lipase G, endothelial type)
- PNPLA4 (patatin like domain 4, phospholipase and triacylglycerol lipase)
- PNPLA3 (patatin like domain 3, 1-acylglycerol-3-phosphate O-acyltransferase)
- LIPF (lipase F, gastric type)
- MGLL (monoglyceride lipase)
- MTTP (microsomal triglyceride transfer protein)
- CPT1A (carnitine palmitoyltransferase 1A)
- LPL (lipoprotein lipase)
- APOA4 (apolipoprotein A4)
- LIPE (lipase E, hormone sensitive type)
- PNLIPRP1 (pancreatic lipase related protein 1)

Set: TG(22:4(7Z,10Z,13Z,16Z)/18:4(6Z,9Z,12Z,15Z)/20:5(5Z,8Z,11Z,14Z,17Z))
Link: http://www.hmdb.ca/metabolites/HMDB54861
